GO term: positive regulation of transforming growth factor beta2 production
Species: Rattus norvegicus
Database: Gene Ontology annotations
Description: Any process that activates or increases the frequency, rate, or extent of production of transforming growth factor-beta2.
Identifier: GO:0032915
Synonyms: positive regulation of TGF-B2 production; positive regulation of TGFB2 production; positive regulation of transforming growth factor-beta2 production; up regulation of transforming growth factor-beta2 production; up-regulation of transforming growth factor-beta2 production; upregulation of transforming growth factor-beta2 production
Parent terms: is a regulation of transforming growth factor beta2 production; is a positive regulation of transforming growth factor beta production
Regulates: positively regulates transforming growth factor beta2 production
Aspect: biological process
Evidence codes: ISO sequence orthology

Genes annotated directly (3):
- Atf2 (activating transcription factor 2): acts upstream of or within, ISO
- Bmpr1a (bone morphogenetic protein receptor type 1A): acts upstream of or within, ISO
- Wnt11 (Wnt family member 11): acts upstream of or within, ISO
